GO term: oxidoreductase activity, acting on NAD(P)H, oxygen as acceptor
Species: Macaca mulatta
Database: Gene Ontology annotations
Description: Catalysis of an oxidation-reduction (redox) reaction in which NADH or NADPH acts as a hydrogen or electron donor and reduces an oxygen molecule.
Identifier: GO:0050664
Parent terms: is a oxidoreductase activity, acting on NAD(P)H
Child terms with annotated genes: NAD(P)H oxidase H2O2-forming activity (12); superoxide-generating NAD(P)H oxidase activity (10)
Aspect: molecular function
Evidence codes: IEA electronic annotation

Genes annotated directly (3):
- NOX1 (NADPH oxidase 1): enables, IEA
- NOX4 (NADPH oxidase 4): enables, IEA
- NOX5 (NADPH oxidase 5): enables, IEA

Further genes annotated to more specific terms (13):
- DUOX1 (dual oxidase 1)
- CYB5R4 (cytochrome b5 reductase 4)
- NCF1 (neutrophil cytosolic factor 1)
- CYBA (cytochrome b-245 alpha chain)
- NOX3 (NADPH oxidase 3)
- DUOX2 (dual oxidase 2)
- CYBB (cytochrome b-245 beta chain)
- MICAL1 (microtubule associated monooxygenase, calponin and LIM domain containing 1)
- AIFM1 (apoptosis inducing factor mitochondria associated 1)
- NCF2 (neutrophil cytosolic factor 2)
- PYROXD1 (pyridine nucleotide-disulphide oxidoreductase domain 1)
- FMO5 (flavin containing dimethylaniline monoxygenase 5)
- KMO (kynurenine 3-monooxygenase)
